Disease: autoimmune polyendocrine syndrome type 1
Species: Rattus norvegicus
Database: Alliance of Genome Resources disease annotations
Description: An autoimmune polyendocrine syndrome that is inherited in an autosomal recessive fashion, which is characterized by abnormal functioning of the immune system that causes auto-reactivity against endocrine organs.
Identifier: DOID:0050167
Synonyms: APS1; APS I; APS type 1; autoimmune polyendocrine syndrome type I, with or without reversible metaphyseal dysplasia; autoimmune polyendocrinopathy-candidiasis-ectodermal dystrophy; autoimmune polyendocrinopathy syndrome type 1
Parent terms: is a autoimmune polyendocrine syndrome
Evidence codes: IEA electronic annotation

Associated genes (3):
- Gh1 (growth hormone 1): implicated via orthology, IEA based on GH1 (Hsa)
- Aire (autoimmune regulator): implicated via orthology, IEA based on AIRE (Hsa), Aire (Mmu)
- Ghrh (growth hormone releasing hormone): implicated via orthology, IEA based on GHRH (Hsa)
